Organism: Homo sapiens
Source: Enrichr library Allen Brain Atlas 10x scRNA 2021
Set type: marker genes of a cell type
Resource: https://portal.brain-map.org/

Up-regulated or higher (17):
ARL2BP, CADM3, CITED2, DAP, EXD3, GPX1, IVNS1ABP, LOC105370469, MLH3, OIP5-AS1, PLA2R1, RND3, SMAD1, STAT5B, TBL1X, UBC, ZC3H12C

Down-regulated or lower (23):
CADM1 PCSK2 MEGF8 CNTN5 SOX6 KCNB2 SEZ6L FAM135A MIR137HG KCNQ5 CACNA1E ASPH KCNQ3 MTUS2 NOS1AP KIAA1549L SH3RF3 DOCK4 NR6A1 FOXP2 GNAO1 CAMK4 ZNF608

Set: Human Inh L5-6 SST BEAN1
